Organism: Gallus gallus
Source: Gene Ontology annotations
Aspect: biological process
Evidence codes: IBA biological aspect of ancestor; IDA direct assay; IEA electronic annotation; IEP expression pattern; ISS sequence or structural similarity; TAS traceable author statement

Genes annotated directly (5):
- ANXA1 (annexin A1): involved in, IEA; ISS
- CD40LG (CD40 ligand): involved in, ISS
- EXFABP (extracellular fatty acid-binding protein): involved in, IEP PMID:12479589; IEP PMID:15455366; IDA PMID:12479589; IDA PMID:12891703
- HDAC4 (histone deacetylase 4): involved in, TAS PMID:12711221
- SGMS1 (sphingomyelin synthase 1): involved in, ISS

Genes annotated directly: involved in, IBA (21):
CARD8, GGT5, CCLL33, IL6, IL8L2, CX3CL1, GPR141, TBXA2R, TUSC2, AGTR1, CXCL13, AGR2, CCL29, CXCL13L3, CD44, CCL30B, CCLI8, NOS2, IL8L1, CELA1, CCL31

Genes annotated directly: involved in, IEA (43):
- CCR4 (C-C motif chemokine receptor 4)
- HYAL1 (hyaluronoglucosaminidase 1)
- IL17A (interleukin 17A)
- PXK (PX domain containing serine/threonine kinase like)
- TNFRSF1B (TNF receptor superfamily member 1B)
- CD36 (CD36 molecule)
- FBN1 (fibrillin 1)
- EPX (eosinophil peroxidase)
- TNFRSF4 (TNF receptor superfamily member 4)
- NAMPTP1 (nicotinamide phosphoribosyltransferase pseudogene 1)
- CCR7 (C-C motif chemokine receptor 7)
- BDKRB1 (bradykinin receptor B1)
- WNK4 (WNK lysine deficient protein kinase 4)
- KIT (KIT proto-oncogene, receptor tyrosine kinase)
- A0A8V0YCC8
- GATA3 (GATA binding protein 3)
- TLR5 (toll like receptor 5)
- MTOR (mechanistic target of rapamycin)
- TRAF3IP2 (TRAF3 interacting protein 2)
- CUL3 (cullin 3)
- DPEP1 (dipeptidase 1)
- THBS1 (thrombospondin 1)
- HNRNPA0 (heterogeneous nuclear ribonucleoprotein A0)
- A0A8V0X8L8
- STK39 (serine/threonine kinase 39)
- BLOC1S6 (biogenesis of lysosomal organelles complex 1 subunit 6)
- TRIM14 (tripartite motif containing 14)
- BMP2 (bone morphogenetic protein 2)
- CYBA (cytochrome b-245 alpha chain)
- RARRES2 (retinoic acid receptor responder (tazarotene induced) 2)
- IL33R (interleukin 33 receptor)
- MFHAS1 (malignant fibrous histiocytoma amplified sequence 1)
- HYAL3 (hyaluronoglucosaminidase 3)
- BMP6 (bone morphogenetic protein 6)
- BMPR1B (bone morphogenetic protein receptor type 1B)
- A0A8V0Y6T1
- USP14 (ubiquitin specific peptidase 14)
- A0A8V0XI19
- TAB2 (TGF-beta activated kinase 1/MAP3K7 binding protein 2)
- TLR16 (toll like receptor 16)
- ELF3 (E74 like ETS transcription factor 3)
- IL17F (interleukin 17F)
- PARP4 (poly(ADP-ribose) polymerase family member 4)

Genes annotated directly: involved in, IEA; IBA (6):
- CCR5 (C-C motif chemokine receptor 5)
- IL18 (interleukin 18)
- AGTR2 (angiotensin II receptor type 2)
- CCR2 (C-C motif chemokine receptor 2)
- IL1B (interleukin 1, beta)
- A0A8V1AJP1

Genes annotated directly: involved in, IBA; IEA (4):
- ADAM8 (ADAM metallopeptidase domain 8)
- AFAP1L2 (actin filament associated protein 1 like 2)
- MAPKAPK2 (MAPK activated protein kinase 2)
- TLR4 (toll like receptor 4)

Further genes annotated to more specific terms (43):
- HMGB2 (high mobility group box 2)
- CHIA (chitinase, acidic)
- ALOX5 (arachidonate 5-lipoxygenase)
- APIP (APAF1 interacting protein)
- ATVR1 (serine/threonine-protein kinase receptor)
- IFNL3A (interferon lambda 3)
- AHSG (alpha 2-HS-glycoprotein)
- ADAM17 (ADAM metallopeptidase domain 17)
- GZMA (granzyme A)
- JAK2 (Janus kinase 2)
- INFG (interferon gamma)
- HIF1A (hypoxia inducible factor 1 alpha subunit)
- HMOX1 (heme oxygenase 1)
- TLR3 (toll like receptor 3)
- CLU (clusterin)
- SLC18A2 (solute carrier family 18 member A2)
- GSDMA (gasdermin A)
- C1QA (complement C1q A chain)
- NINJ1 (ninjurin 1)
- TF (transferrin (ovotransferrin))
- VPS54 (VPS54 subunit of GARP complex)
- IFNW1 (interferon omega 1)
- ANO6 (anoctamin 6)
- CASP6 (caspase 6)
- ADCY1 (adenylate cyclase 1)
- CRPL2 (C-reactive protein like 2)
- GSTCD (glutathione S-transferase C-terminal domain containing)
- SYK (spleen associated tyrosine kinase)
- CNTF (ciliary neurotrophic factor)
- SAA (serum amyloid A)
- IL4R (interleukin 4 receptor)
- DFNA5 (DFNA5, deafness associated tumor suppressor)
- ORM1 (orosomucoid 1 (ovoglycoprotein))
- CCDC92 (coiled-coil domain containing 92)
- APP (amyloid beta precursor protein)
- NFKBIZ (NFKB inhibitor zeta)
- SIGIRR (single Ig and TIR domain containing)
- CASP8 (caspase 8)
- NR3C1 (nuclear receptor subfamily 3 group C member 1)
- F3 (coagulation factor III, tissue factor)
- PSEN1 (presenilin 1)
- CRPL1 (C-reactive protein like 1)
- DFNB59 (deafness, autosomal recessive 59)

GO term: inflammatory response
The immediate defensive reaction (by vertebrate tissue) to infection or injury caused by chemical or physical agents. The process is characterized by local vasodilation, extravasation of plasma into intercellular spaces and accumulation of white blood cells and macrophages.
Identifier: GO:0006954
Parent terms: is a defense response
Child terms with annotated genes: leukocyte activation involved in inflammatory response (6); inflammatory response to antigenic stimulus (2); leukocyte migration involved in inflammatory response (3); acute inflammatory response (11); production of molecular mediator involved in inflammatory response (8); chronic inflammatory response (3); pyroptotic inflammatory response (8); inflammatory response to wounding (5); inflammasome-mediated signaling pathway (1); neuroinflammatory response (10)
